Gene set: PMPCA
Species: Homo sapiens
Database: Enrichr library BioPlex 2017
Set type: proteins that physically interact with the named protein or belong to its complex
Resource: http://bioplex.hms.harvard.edu/

Genes (17):
- MAGIX (MAGI family member, X-linked)
- ODAPH (odontogenesis associated phosphoprotein)
- NUDT8 (nudix hydrolase 8)
- PMPCB (peptidase, mitochondrial processing subunit beta)
- CLUH (CLUH binding protein of NUMT mRNA)
- NPPA (natriuretic peptide A)
- CA5A (carbonic anhydrase 5A)
- MRM3 (mitochondrial rRNA methyltransferase 3)
- MRPS30 (mitochondrial ribosomal protein S30)
- CCDC69 (coiled-coil domain containing 69)
- CGB2 (chorionic gonadotropin subunit beta 2)
- SPINK2 (serine peptidase inhibitor Kazal type 2)
- HLTF (helicase like transcription factor)
- RPUSD2 (RNA pseudouridine synthase domain containing 2)
- GHITM (growth hormone inducible transmembrane protein)
- MTG2 (mitochondrial ribosome associated GTPase 2)
- DEFB1 (defensin beta 1)
